Cell type: thoracic dorsal root ganglion Nav1.7 neuron, peripheral nervous system
Species: Homo sapiens
Database: Human Reference Atlas ASCT+B tables
Located in: Thoracic dorsal root ganglion
Organ: peripheral nervous system
References: Chang (2018) http://dx.doi.org/10.1007/s12264-017-0132-3; Http://dx.doi.org/10.1007/s12264-017-0132-3; Waxman (2014) http://dx.doi.org/10.1038/nn.3602; http://dx.doi.org/10.1038/nn.3602; Li (2018) https://doi.org/10.1523/JNEUROSCI.0899-17.2017

Protein markers (1):
- SCN9A (sodium voltage-gated channel alpha subunit 9)
